Organism: Rattus norvegicus
Source: miEAA, GO Annotations indirect mature

microRNAs (3):
rno-miR-29a-3p rno-miR-25-3p rno-miR-146a-5p

microRNA set: positive regulation of histone H3-K9 acetylation (GO:2000617)
